Organism: Homo sapiens
Source: Harmonizome dataset DISEASES Text-mining Gene-Disease Association Evidence Scores
Set type: disease
Association: gene-disease associations from automated text-mining of biomedical literature
Measurement: association by text-mining

Genes (309):
EPGN CHRM2 SRCIN1 CD4 GSTA3 GSTA2 GSTA4 GSTA1 CD79A TSPAN2 FBRS IL4 GOT2 TXN ALB BUD31 TPI1 CDC42SE1 ALPG ALPP ALPL NELFCD GSR TGFB1 IL13
LGMN MRGPRF TAGLN RNASE3 IL10 IL2 ARG1 TAC1 EPX F2 PRDX5 CTSB GAPDH TNF MRGPRE TXNDC9 GOT1 POLI RETNLB GLRX PMM1 CCL3 IFNGR1 GGT1 TIMP1
TACR1 FOXP3 IL23A IL5 MRC1 CCL24 STAT6 CYB5A BCHE AADACL3 CDYL SST TSPAN1 SERPINB8 FCN2 PRAMEF12 CTSL AKR7A2 HPGDS HSPA4 IFNG MICAL2 HDAC8 THY1 VIPR2
LAP3 HSPG2 IL4I1 PRDX2 OR13F1 SOD2 CCR5 FN1 TPM3 MSRB2 CD69 IL17A SSTR3 G6PC1 VIP CD28 TCHH NBPF10 ICAM1 NPS ARAP2 MRGPRD IL4R GIPC3 SHE
TLR2 CD86 TSPO IL1B HYAL1 FUT5 MAPKAP1 MDH1 MSRB1 MAP1S CAMK2D WLS ITGAE MRPS7 PPIG ACSM2A PIWIL1 GSTM2 CCL2 CCL5 LYZ SPAM1 IFT57 CYP2B6 CTLA4
PYDC1 LOX C3 GGT2P PTPN9 PRDX1 CAT HPCA CD1D ZFYVE1 CTSS TNFRSF18 GUSB AIF1 CD8A FCGR1BP CCL11 NFIL3 PSMA5 MMP2 GGPS1 ACP3 SNHG12 PFKM PPIA
RPL7 GPX5 AFP COL1A2 GPX4 ASGR2 CD276 PYCR1 MMP9 VIPR1 LSS PRIM1 SCRIB EML1 HPRT1 FKBP9 GPX1 CSF2 FKBP7 ASGR1 SSTR2 MID2 STOML2 CD209 RNASE2
CXCL2 FKBP3 RGPD3 IGHV3-30 ARSB TES CXCL14 FKBP6 FTL FTH1 DLGAP5 ACHE CCN2 DSTN TACSTD2 PA2G4 ACE TFRC MEGF6 TPM1 SERPINC1 SLC11A1 SLC5A8 NDUFAB1 CXCL1
CTSV PRODH HDAC9 HK1 TP53 SSTR1 CTSD CD8B CD80 IDH3G HMGB3 DNAJC16 CPS1 IDH3A EPS8 TIMP4 CSN1S1 WASH7P WASHC1 PEPD GALP WASH6P LGALS3 IDH3B CXCR3
PNP UCKL1 HSPA9 GPI SMAD2 FABP9 TTR UCK1 MIR223 SERPINF2 DTYMK LIM2 FKBP2 TNFSF18 KLRG1 PPBP MFF CP LCAT TRO ALDOC CANX TUBGCP4 DUOXA1 CD40
HP PRSS21 SULT1A4 ENTPD1 HPR RAN CD40LG UCK2 MT-ATP8 NGF WAPL NPY1R BATF2 CTCFL FPR1 IL22RA1 IGLV2-14 KPNA2 CCN6 SSTR4 HLA-DPB1 NDUFS4 CRYBB2 ARPP21 LGALS9
DLL1 OGG1 HLA-DQB1 ROM1 HLA-G MCF2 CRYGD TLR6 PRDX6 IL33 IRF6 HSD17B6 SOCS3 CDIPT IL22 HSPA5 TLR4 CHI3L1 PTER GLS2 FLNA MS4A2 CXCR4 CYLD CCL19
TLR1 TLR3 TFR2 TF PCNA LPO PI3 HAMP TLR9

Gene list: schistosomiasis
A parasitic helminthiasis infectious disease that involves infection of the intestine, urinary tract, skin, liver and spleen caused by multiple species of the trematode fluke of the genus Schistosoma. The symptoms include fever, chills, nausea, abdominal pain, diarrhea, malaise, myalgia, liver and spleen enlargement, rash and hematuria. (Human Disease Ontology, DOID_1395)
